Gene list: talipes
Species: Homo sapiens
Database: Harmonizome dataset HPO Gene-Disease Associations
Description: A deformity of foot and ankle that has different subtypes that are talipes equinovarus, talipes equinovalgus, talipes calcaneovarus and talipes calcaneovalgus. (Human Phenotype Ontology, HP_0001883)
Link: http://compbio.charite.de/hpoweb/showterm?id=HP:0001883
Set type: phenotype
Association: gene-phenotype associations by mapping disease genes to disease phenotypes
Measurement: association by data aggregation

Genes (211):
NT5C2, ALG3, VANGL1, NSD2, RPGRIP1, SEMA3E, SBF2, CTDP1, KDM5C, PEX1, TCTN2, GPC4, ITGA8, DES, DST, COL3A1, FBN1, HSPG2, SMC1A, DCHS1, MTMR2, TRPV4, B3GAT3, SETBP1, PAX2,
SC5D, POMGNT2, B3GALT6, RBM10, SALL4, ANK1, EVC, FUZ, ORC1, NEK8, WDPCP, AP4M1, SMOC1, FGD1, CRLF1, GSC, FKRP, COL4A1, ATR, SATB2, CHD7, TMCO1, CHRM3, HBA2, BIN1,
PITX1, TNNI2, COL6A3, LARGE1, RBM8A, POMT2, PLOD2, BPNT2, POMGNT1, CC2D2A, SOX9, MTRFR, FKBP14, GORAB, CHRNG, B9D2, TRPS1, TGFBR1, LMX1B, ESCO2, SLC26A2, ERCC5, TMEM67, L1CAM, HRAS,
NIPBL, TBX15, HSD17B4, VIPAS39, TBX4, COG1, LMNA, MKS1, FKTN, BMPR1B, B3GNT1, RBPJ, AP4S1, RIPK4, GDAP1, NOTCH1, GPC3, IHH, SCARF2, CHST3, ABCD3, MYH3, NSD1, IRF6, PLEKHG5,
FGD4, DSE, RET, ZFYVE27, GDF5, IGHMBP2, EIF4A3, NDE1, ERCC6, CD96, NELFA, MYH8, COL6A2, ALDH18A1, TNNT3, FKBP10, FNBP4, RAB3GAP2, RPGRIP1L, CEP290, DOK7, RECQL4, BICD2, FLNA, CANT1,
FGFR2, PMP22, PIEZO2, TPM2, DHCR24, ZC4H2, POMK, DYNC2H1, SKI, AP4E1, EXT1, HBA1, WNT7A, GNPTAB, ECEL1, MIPOL1, FOXG1, PYCR1, FAT4, PLA2G6, TGFBR2, SLC25A19, EVC2, DPYS, DOCK6,
GAN, COL2A1, CHMP1A, HDAC8, POMT1, FLNB, OFD1, CCBE1, TGFB2, DHCR7, MEGF10, B9D1, SIL1, AKT1, FBN2, SMS, CHST14, STAC3, TMEM231, RAPSN, RXYLT1, ATRX, PLOD3, EHMT1, ZSWIM6,
BMPER, EMG1, VPS33B, NSUN2, ARHGAP31, EOGT, PLOD1, B3GALNT2, MYBPC1, EBP, FBXO7, ERCC2, LETM1, KAT6B, C12orf57, LIG4, TAFAZZIN, PTEN, GCH1, CHN1, TMEM216, RAD21, PEX5, COL6A1, MEGF8,
HYLS1, NDRG1, CRPPA, EZH2, AMER1, LIFR, ASXL1, SMC3, GUSB, ERCC1, SF3B4
